Gene list: Estramustine
Species: Homo sapiens
Database: Enrichr library MAGMA Drugs and Diseases
Set type: genes mapped to variants associated with a trait
Resource: https://github.com/nybell/drugsets/tree/main/DATA/GENESETS

Genes (15):
AR BAX BCL2 BLM ESR1 ESR2 HEXB KAT2A KLK3 MAP1A MAP2 POLK TDP1 USP1 VDR
